Organism: Homo sapiens
Source: MSigDB 2026.2.Hs, GO biological process

Members (58):
- NEK10 (NIMA related kinase 10)
- PIK3CG (phosphatidylinositol-4,5-bisphosphate 3-kinase catalytic subunit gamma)
- PTPN1 (protein tyrosine phosphatase non-receptor type 1)
- TSG101 (tumor susceptibility 101)
- TRIB2 (tribbles pseudokinase 2)
- NPPA (natriuretic peptide A)
- IRAK4 (interleukin 1 receptor associated kinase 4)
- DUSP7 (dual specificity phosphatase 7)
- MAP3K7 (mitogen-activated protein kinase kinase kinase 7)
- RASGRP1 (RAS guanyl releasing protein 1)
- FGFR1 (fibroblast growth factor receptor 1)
- PTPRJ (protein tyrosine phosphatase receptor type J)
- FGF2 (fibroblast growth factor 2)
- HIPK3 (homeodomain interacting protein kinase 3)
- EZH2 (enhancer of zeste 2 polycomb repressive complex 2 subunit)
- KSR1 (kinase suppressor of ras 1)
- AIDA (axin interactor, dorsalization associated)
- FGF1 (fibroblast growth factor 1)
- RGS14 (regulator of G protein signaling 14)
- LYN (LYN proto-oncogene, Src family tyrosine kinase)
- STK38 (serine/threonine kinase 38)
- IRAK1 (interleukin 1 receptor associated kinase 1)
- TRIB3 (tribbles pseudokinase 3)
- PDGFB (platelet derived growth factor subunit B)
- PIK3R6 (phosphoinositide-3-kinase regulatory subunit 6)
- AGT (angiotensinogen)
- MAPK8IP1 (mitogen-activated protein kinase 8 interacting protein 1)
- FLT3 (fms related receptor tyrosine kinase 3)
- MAP3K4 (mitogen-activated protein kinase kinase kinase 4)
- HGS (hepatocyte growth factor-regulated tyrosine kinase substrate)
- CD300A (CD300a molecule)
- PTPN22 (protein tyrosine phosphatase non-receptor type 22)
- S100A12 (S100 calcium binding protein A12)
- PDGFRB (platelet derived growth factor receptor beta)
- SASH1 (SAM and SH3 domain containing 1)
- PAQR3 (progestin and adipoQ receptor family member 3)
- DNAJA1 (DnaJ heat shock protein family (Hsp40) member A1)
- DEFB114 (defensin beta 114)
- FLT1 (fms related receptor tyrosine kinase 1)
- ADIPOQ (adiponectin, C1Q and collagen domain containing)
- MST1R (macrophage stimulating 1 receptor)
- CDK5RAP3 (CDK5 regulatory subunit associated protein 3)
- PIK3R5 (phosphoinositide-3-kinase regulatory subunit 5)
- ERBB2 (erb-b2 receptor tyrosine kinase 2)
- TRIB1 (tribbles pseudokinase 1)
- FGF18 (fibroblast growth factor 18)
- IRAK2 (interleukin 1 receptor associated kinase 2)
- MYD88 (MYD88 innate immune signal transduction adaptor)
- ELANE (elastase, neutrophil expressed)
- CDK12 (cyclin dependent kinase 12)
- PDCD4 (programmed cell death 4)
- PDCD10 (programmed cell death 10)
- TPD52L1 (TPD52 like 1)
- TAOK3 (TAO kinase 3)
- TENM1 (teneurin transmembrane protein 1)
- TRAF2 (TNF receptor associated factor 2)
- CRIPTO (cripto, EGF-CFC family member)
- TLR6 (toll like receptor 6)

Set: GOBP_REGULATION_OF_MAP_KINASE_ACTIVITY
regulation of MAP kinase activity
Exact source: GO:0043405
